# GO0035625 epidermal growth factor activated receptor transactivation by g protein coupled receptor signaling pathway

Organism: Homo sapiens
Source: miEAA, miRWalk GO mature

microRNAs (3):
hsa-miR-145-5p hsa-miR-26b-5p hsa-miR-122-5p
